Organism: Homo sapiens
Source: Harmonizome dataset DisGeNET Gene-Phenotype Associations
Set type: phenotype
Association: gene-phenotype associations curated from genetic association studies
Measurement: genetic association by data aggregation from genome-wide association and other genetic association studies

Genes (16):
AMER1 BHLHA9 BMPR1B COL11A1 GDF5 GPC6 IFT122 INPPL1 INTU PTH1R SF3B4 SHOX SLC35D1 SMOC1 SOX9 ZBTB16

Gene list: Fibular Hypoplasia
Underdevelopment of the fibula. (Human Phenotype Ontology, HP_0003038)
Link: https://www.disgenet.org/browser/0/1/0/C1832119
